# SPIC (Spi-C transcription factor)

Organism: Homo sapiens
Source: ChEA3 tissue library, pancreas
Content: genes co-expressed with the factor in samples of this tissue

Co-expressed genes (300):
CLEC12A, TRIM58, OR2W3, NFE2, RP11-206L10.8, BIN2, WIPF1, BTK, SLFN14, PIP4K2A, FYB1, PLEK, CALHM6, HACD4, STAP1, PRKCB, ANO2, TAL1, RUFY1, FLI1, XXBAC-BPG541D20.6, KLRB1, IL18RAP, CD300E, TRGC2,
RAB8A, CASP5, MTURN, TIPE2, PTCRA, SCLT1, GGTA1P, FAM107A, LY6G6E, TFEC, PSTPIP2, STX11, TASL, TUBB1, IRAG2, FAM30B, C1orf162, CYRIA, PRKAR2B, ADGRE1, TMEM71, JAK2, MYL4, CST7, CMTM5,
DOK2, DAPP1, BTNL10P, LGALS12, DDX11L9, CLEC4D, BANK1, LYL1, P2RY12, ARHGDIB, NRGN, MPEG1, PADI4, LILRA1, TLR8, LCP2, ALOX12, PIK3CG, CAVIN2, XK, MPIG6B, KLF1, MCEMP1, EHD3, SIAH2,
NEXN, GIMAP8, AKAP19, H2AC6, MORC3, STON2, PHOSPHO1, AIF1, TUBA8, S100A12, CTD-2547E10.6, C19orf38, IPCEF1, AC079325.6, MYCT1, APBB1IP, LRRK2, LYN, AOAH, RAB37, MAX, H3C10, ZEB2, FCN1, XXBAC-BCX360G3.2,
XXBAC-BPG554J19.2, ACRBP, GP9, EPB41, APLF, GMPR, COL24A1, GRAP2, RP11-142C4.5, ANKRD55, TNFSF8, BEND2, MEF2C, NCF1B, CCL14, CD226, RGS10, RP3-370M22.8, ARHGAP6, GFI1B, TRBV28, FGL2, CD244, ZNF366, TRGV8,
H4C13, FCER1G, GIMAP6, NIN, CASP1, EVI2A, MEOX2, STON1-GTF2A1L, MPP1, FAM13B, PRKCQ, MBNL1, FRMD3, RGS18, SLAMF1, PKHD1L1, RAP1B, PF4, ARHGEF6, CXCR2P1, TYROBP, ITGA2B, FPR1, ITGB3, BCL2A1,
CLEC1B, SIGLEC9, CYBB, NCF1, SEPTIN6, FLACC1, GAB3, FGR, AC013264.1, JAML, EVI2B, KIF2A, RGS6, MBNL3, CLK3P2, HBQ1, GP1BB, TREML1, RNASE2, AQP9, F13A1, HCK, ZNF75A, PCYT1B, STK4,
CCL5, CMTM2, H3C11, ENKUR, XXBAC-BPG32J3.20, CD40LG, ERG, CELF2, GMFG, DDX11L10, WDR49, P2RY13, AL078584.1, H2BC7, CX3CR1, MEFV, SP140, MNDA, CFAP161, TRBV7-5, MED12L, DNM3, SNX20, CCR2, CYTIP,
EFCAB13, RCSD1, CD300LB, LY86, TRIM10, CPNE5, NCF4, DOCK2, CTD-3092A11.3, ABI3, ANGPT1, IRAK3, SNAP23, GIMAP2, QTMAN, GIMAP1, UBE2Q2, GAPT, TREML4, SH3BGRL2, NCR1, GP1BA, PCMTD1, GIMAP4, CD86,
RP11-632K20.7, UBASH3A, TNNC2, GIMAP7, ZNF438, KLHDC1, CA1, GYPC, GZMA, PTPN22, GIMAP5, PYHIN1, C17orf67, GP5, SAXO6, PIK3R5, GYPA, BTLA, MMD, WAS, MCTP1, S100A9, TMEM140, WDR44, CEACAM21,
H2AC8, FCGR3B, SPX, GP6, TLK1, NKG7, CD28, GIPC3, RPL37AP1, TLR5, LANCL3, BBOF1, CD48, TXK, PPBP, RASSF2, FAM30C, CD5L, DNASE1L3, PLEKHO1, HBM, TBC1D31, SAMSN1, GVINP1, MIER1,
PTP4A2P2, SH2D1B, ARHGAP15, MPO, IRF8, ZNF831, NT5C3A, SPTA1, RIOK3, MARCHF1, ALAS2, AC005086.3, PTPN12, NCF2, GPSM3, CLEC2L, SLA2, LIMS1, FAXDC2, ADIPOR1, DADB-110M10.7, XXBAC-BPG32J3.19, TAGAP, CXCR1, SEC14L5
